liph
Homo sapiens, Harmonizome dataset GeneRIF Biological Term Annotations

lipase, member H. This gene encodes a membrane-bound member of the mammalian triglyceride lipase family. It catalyzes the production of 2-acyl lysophosphatidic acid (LPA), which is a lipid mediator with diverse biological properties that include platelet aggregation, smooth muscle contraction, and stimulation of cell proliferation and motility. [provided by RefSeq, Jul 2008] (NCBI Entrez Gene Database, 200879)

Set type: biological term
Association: gene-biological term associations from literature-supported statements describing functions of genes
Measurement: association by literature curation

Genes (3):
LPAR6 LIPH LIPC
